Cell type: Stem cell, Liver
Species: Homo sapiens
Database: CellMarker 2.0
Cell Ontology: CL:0000034
Papers: Human liver-derived stem cells. Seminars in liver disease 2004 (PMID 14722814) | Isolation and characterization of a stem cell population from adult human liver. Stem cells (Dayton, Ohio) 2006 (PMID 16945998) | Proliferation of hepatocyte progenitor cells isolated from adult human livers in serum-free medium. Cell transplantation 2009 (PMID 19181216) | Clinicopathological analysis of CD133 and NCAM human hepatic stem/progenitor cells in damaged livers and hepatocellular carcinomas. Hepatology research : the official journal of the Japan Society of Hepatology 2009 (PMID 19619253) | Human liver progenitor cell lines are readily established from non-tumorous tissue adjacent to hepatocellular carcinoma. Stem cells and development 2009 (PMID 19874130) | The identification of stem cells in human liver diseases and hepatocellular carcinoma. Experimental and molecular pathology 2010 (PMID 20080086) | Differences in the properties and mirna expression profiles between side populations from hepatic cancer cells and normal liver cells. PloS one 2011 (PMID 21826246) | Hepatitis C virus-induced cancer stem cell-like signatures in cell culture and murine tumor xenografts. Journal of virology 2011 (PMID 21937640)
Tissue: Liver
Condition: normal

Marker genes (27):
- ADAM17 (ADAM metallopeptidase domain 17): experiment (PMID 22530031)
- AFP (alpha fetoprotein): experiment (PMID 19181216)
- ALDH: experiment (PMID 25656041)
- CD34 (CD34 molecule): experiment (PMID 14722814)
- CD44 (CD44 molecule (IN blood group)): experiment (PMID 22530031, 25556695)
- DCAMKL-1: experiment (PMID 21937640)
- DLK1 (delta like non-canonical Notch ligand 1): experiment (PMID 22180200)
- EPCAM (epithelial cell adhesion molecule): experiment (PMID 19181216, 19874130, 21826246, 21953779, 25556695)
- GST-P: experiment (PMID 20080086)
- ITGA6 (integrin subunit alpha 6): reported as CD49f; experiment (PMID 25218810)
- Keratin-18: experiment (PMID 25867583)
- Keratin-19: experiment (PMID 25867583)
- KIT (KIT proto-oncogene, receptor tyrosine kinase): experiment (PMID 14722814, 25556695)
- KRT19 (keratin 19): reported as CK19; experiment (PMID 19874130, 20080086, 21953779)
- LGR5 (leucine rich repeat containing G protein-coupled receptor 5): experiment (PMID 28276299)
- LIN28A (lin-28 RNA binding posttranscriptional regulator A): reported as LIN28; experiment (PMID 27012771)
- Musashi-1: experiment (PMID 22530031)
- NANOG (Nanog homeobox): experiment (PMID 25218810)
- NCAM1 (neural cell adhesion molecule 1): reported as NCAM; experiment (PMID 14722814)
- Nestin: experiment (PMID 16945998, 22564638)
- OV6: experiment (PMID 14722814)
- POU5F1 (POU class 5 homeobox 1): experiment (PMID 20080086, 25218810)
- PROM1 (prominin 1): reported as CD133; experiment (PMID 19619253, 21826246, 21953779, 25218810)
- SOX2 (SRY-box transcription factor 2): experiment (PMID 25218810)
- SOX9 (SRY-box transcription factor 9): experiment (PMID 21953779)
- THY1 (Thy-1 cell surface antigen): experiment (PMID 19181216)
- UBD (ubiquitin like modifier D): reported as FAT10; experiment (PMID 20080086)
